Organism: Dictyostelium discoideum
Source: Gene Ontology annotations
Aspect: biological process
Evidence codes: IBA biological aspect of ancestor; IDA direct assay

Genes annotated directly (5):
- set1 (SET domain-containing protein): involved in, IDA PMID:20188556
- DDB_G0281521 (AAA ATPase domain-containing protein): involved in, IBA
- DDB_G0278945 (hypothetical protein): involved in, IDA PMID:20188556
- DDB_G0271754 (hypothetical protein): involved in, IDA PMID:20188556
- wdr5 (WD40 repeat-containing protein): involved in, IDA PMID:20188556; IBA

GO term: transcription initiation-coupled chromatin remodeling
An epigenetic mechanism of regulation of gene expression that involves chromatin remodeling to capacitate gene expression by either modifying the chromatin fiber, the nucleosomal histones, or the DNA.
Identifier: GO:0045815
Synonyms: chromatin-mediated maintenance of transcription; epigenetic maintenance of chromatin in transcription-competent conformation; maintenance of chromatin in transcription-competent conformation; transciptional initiation-coupled chromatin remodeling; transcription initiation coupled chromatin remodeling; transcription initiation coupled chromatin remodelling
Parent terms: is a positive regulation of gene expression, epigenetic; part of transcription initiation at RNA polymerase II promoter
